# hsa-miR-1237

Organism: Homo sapiens
Source: Harmonizome dataset TargetScan Predicted Conserved microRNA Targets
Set type: microRNA
Association: target gene-microRNA associations predicted using conserved miRNA seed sequences
Measurement: association by computational motif search

microRNA 1237. microRNAs (miRNAs) are short (20-24 nt) non-coding RNAs that are involved in post-transcriptional regulation of gene expression in multicellular organisms by affecting both the stability and translation of mRNAs. miRNAs are transcribed by RNA polymerase II as part of capped and polyadenylated primary transcripts (pri-miRNAs) that can be either protein-coding or non-coding. The primary transcript is cleaved by the Drosha ribonuclease III enzyme to produce an approximately 70-nt stem-loop precursor miRNA (pre-miRNA), which is further cleaved by the cytoplasmic Dicer ribonuclease to generate the mature miRNA and antisense miRNA star (miRNA*) products. The mature miRNA is incorporated into a RNA-induced silencing complex (RISC), which recognizes target mRNAs through imperfect base pairing with the miRNA and most commonly results in translational inhibition or destabilization of the target mRNA. The RefSeq represents the predicted microRNA stem-loop. [provided by RefSeq, Sep 2009] (NCBI Entrez Gene Database, 100302280)

Genes (289):
RASAL2 STXBP5 EEF1A1 RNF170 ENAH PARD3B CPEB4 DCC ERBB3 ECHDC2 KIFC3 SECISBP2 TRIR TMEM95 ZDHHC20 RAB21 ERP29 RAB2A MLLT3 PAK5 SPOPL CLRN1 FIGN MAZ RGS3
CORO6 RPL29 BAGE4 BAGE5 HNRNPA3 BCAR3 BAGE3 C16orf82 BCL6 HUWE1 DIP2C BAGE2 BCDIN3D CBL ADAMTS15 RAVER2 RNF141 ARMC5 RGS1 GPR62 WASL UBE2Z N4BP3 CT62 CLCN5
NINJ1 TNS1 GOLT1A IQGAP1 ID2 SYAP1 NIPBL ANK3 NOL4L PMEPA1 GOSR1 MACC1 NPEPPS GDI1 TENM4 MATN1 AFF1 RAB15 G6PD CCDC122 SPRTN PRDM5 IPO9 SLC4A8 ANKRD13C
NSUN5 KDM8 G3BP2 XPNPEP1 PAX6 TKFC BUB3 SGPL1 PLA2G4F BCR PTPRT ZSWIM6 KANSL3 SEPTIN10 TCF7L2 CPSF6 RBIS WDR5 SH2B3 UNKL TBKBP1 TMOD1 NPR3 ILRUN UQCR10
DHX40 PI4K2A PARP11 RFX2 HMGN5 TRAF3 JPH3 CCND1 TNFSF8 RFX5 PAFAH1B2 SGCD SRP9 DNMBP THSD4 TMEM248 ADRB3 PTPRD S1PR2 BDNF RORC LIF TRAM2 SCN4A MED26
TOMM40L YOD1 CHST3 FXR1 CNOT6L PDCD6IP CNTNAP2 POGZ RCOR2 AIF1L SLTM SPATA2 ITGA2 DPYSL3 H3-3B STAG3L4 LRATD2 SZRD1 HOXA3 LRIT2 CDK2 GRIK3 SPIN1 SGIP1 RAB11FIP4
DOK4 ST8SIA5 LDLRAD4 PCLO AICDA NFIB NQO1 SESTD1 YTHDC1 CD81 MGAT3 TAX1BP3 PIP5K1A TRABD2B GORASP2 EIF4A1 GAPVD1 NOVA1 KAT6A FLI1 ZFHX4 ANKRD37 ZNF385A SMC1A GCNT2
ADAMTS1 ICMT STRN4 GOLM2 IGF2BP2 SCRT1 GRB10 COPS2 KCNIP3 OPN3 PANK1 PABPC1L2B ALX4 ZNF428 CREBRF TIMM10B SLC25A25 RREB1 ZDHHC3 PPP2R3A ARHGAP36 HMG20A TRIB2 NALF2 CNNM1
POLR3D CFAP263 MARCKS GPR107 SERP1 COL4A6 SHROOM4 CYGB METTL8 SPTBN1 PXDC1 CCND2 PHKG2 MYLK2 YBX2 FAM167A TARDBP FOSL2 MDGA1 ST3GAL3 SUV39H1 HSF5 PHLDB1 SMAD4 PPM1D
CELSR2 PRDM16 STARD7 PHF19 DLC1 CPEB2 WDR37 WIPF2 NECTIN1 CCDC6 KCNC4 IER5 PRKCA POLI PDK3 NAA40 NAA50 KCNA1 EXOC5 SGMS2 TRIM9 MAST3 MAP3K13 STAT5B FAM135B
SMAD3 CIT KCTD12 TRPS1 XPO4 CUX1 POTEM ZNF652 CRISPLD2 PLA2G12A TTC9 KCNJ10 SALL2 NAV1 FUT9 NFIA FAM199X SYNGR1 KY PURB ENPP1 FOXP2 MLEC CBX5 SMAD2
RC3H1 GPR26 PRIMA1 GINS4 NFAT5 SARM1 ARHGEF12 SHISA6 MYLK3 RBM8A RAB6B CYBRD1 DCUN1D5 LRP8

Link: http://www.targetscan.org/cgi-bin/targetscan/vert_70/targetscan.cgi?mirg=hsa-miR-1237
